# ANAPC4

Organism: Homo sapiens
Source: Harmonizome dataset NURSA Protein-Protein Interactions
Set type: interacting protein
Association: protein-protein associations by co-occurrence of proteins in complexes recovered using IP-MS
Measurement: protein complex by immuno-precipitation followed by mass spectrometry

anaphase promoting complex subunit 4. A large protein complex, termed the anaphase-promoting complex (APC), or the cyclosome, promotes metaphase-anaphase transition by ubiquitinating its specific substrates such as mitotic cyclins and anaphase inhibitor, which are subsequently degraded by the 26S proteasome. Biochemical studies have shown that the vertebrate APC contains eight subunits. The composition of the APC is highly conserved in organisms from yeast to humans. The exact function of this gene product is not known. Two transcript variants encoding different isoforms have been found for this gene. [provided by RefSeq, Nov 2013] (NCBI Entrez Gene Database, 29945)

Genes (7):
- CDC27 (cell division cycle 27)
- ANAPC2 (anaphase promoting complex subunit 2)
- ANAPC5 (anaphase promoting complex subunit 5)
- CDC16 (cell division cycle 16)
- ANAPC1 (anaphase promoting complex subunit 1)
- ANAPC7 (anaphase promoting complex subunit 7)
- CDC23 (cell division cycle 23)

Link: http://www.ncbi.nlm.nih.gov/gene/29945
